# 5,7-Dimethoxyflavone

Organism: Homo sapiens
Source: DSigDB
Evidence: ChEMBL activity

Targets (1):
- ATAD5 (ATPase family AAA domain containing 5): Potency 23099.9 nM
